Organism: Homo sapiens
Source: CellMarker 2.0
Tissue: Bladder
Condition: Small cell carcinoma of the bladder

Marker genes (2):
- EPCAM (epithelial cell adhesion molecule): experiment (PMID 31871155)
- ITGA6 (integrin subunit alpha 6): reported as CD49f; experiment (PMID 31871155)

Cell type: Epithelial cell, Bladder, Small cell carcinoma of the bladder
Cell Ontology: CL:0000066
Papers: A genetically defined disease model reveals that urothelial cells can initiate divergent bladder cancer phenotypes. Proceedings of the National Academy of Sciences of the United States of America 2019 (PMID 31871155)
